Organism: Homo sapiens
Source: Harmonizome dataset LOCATE Predicted Protein Localization Annotations
Set type: cellular component
Association: protein-cellular component associations by sequence similarity to localization sequences
Measurement: association by computational motif search

Genes (1715):
A1BG, A2ML1, A3GALT2, A4GALT, ABCA1, ABCA2, ABCA7, ABCB6, ABCB8, ABCC10, ABCD1P5, ABCD4, ABHD1, ABHD11, ABHD12, ABHD12B, ABHD14A, ABHD15, ABHD16A, ABHD17A, ABHD17AP3, ABHD17C, ABHD3, ABHD6, ABHD8,
ACAA1, ACE, ACHE, ACP2, ACP3, ACP4, ACP5, ACP6, ACP7, ACSS1, ACTL10, ACTMAP, ADAM11, ADAM12, ADAM15, ADAM32, ADAM33, ADAM9, ADAMTS13, ADAMTS16, ADAMTS7, ADAMTS9, ADAMTSL4, ADARB2-AS1, ADCY1,
ADGRA2, ADGRA3, ADGRB1, ADGRE4P, ADHFE1, ADIG, ADM2, ADORA2A, ADPGK, ADRA2C, AFDN-DT, AGA, AGER, AGPAT2, AGPAT3, AGTRAP, AHCTF1, AIFM3, AKAP1, ALAD, ALG14, ALG1L1P, ALG1L8P, ALG3, ALK,
ALPI, ALPK3, AMACR, AMELY, AMHR2, AMIGO1, AMIGO2, AMN, AMTN, ANAPC2, ANGEL2, ANGPTL4, ANKLE1, ANKLE2, ANKRD34A, ANO7, ANTXR2, ANTXRL, AP5B1, AP5M1, APCDD1, APCDD1L, APLP1, APLP2, APOC4,
APP, AQP10, AQP11, ARHGAP22, ARHGAP33, ARHGEF40, ARID1A, ARID5A, ARL6IP6, ARMC5, ARSA, ARSB, ARSD, ARSF, ARSJ, ARSK, ARSL, ARV1, ASAH1, ASB16-AS1, ASIC3, ASIC4, ASPG, ASRGL1, ASTN1,
ATF5, ATG4B, ATG9B, ATOSB, ATP4B, ATP6AP1, ATP9A, ATRAID, ATRN, ATRNL1, AXIN2, AXL, B2M, B3GALNT2, B3GNT1, B3GNT6, B4GALT3, B4GALT7, BACE1, BACE2, BAGE, BAK1, BANP, BATF2, BBC3,
BCAN, BCL2L12, BCL7B, BEAN1, BET1L, BGN, BHLHE41, BID, BMPR2, BOLA1, BOLA3, BRAT1, BSCL2, BST1, BTN1A1, BTN2A3P, C10orf143, C11orf21, C11orf87, C16orf54, C16orf89, C19orf38, C19orf48P, C1orf122, C1ORF134,
C1orf159, C1orf167, C1orf53, C1orf56, C1QTNF12, C1QTNF3, C1QTNF8, C1RL-AS1, C2, C20orf141, C20orf173, C21orf58, C2orf69, C2orf72, C3orf80, C6orf120, C6orf136, C6orf15, C6orf58, C8ORF60, C8orf82, C9orf163, CACNA1I, CACNA2D2, CACNA2D4,
CALCRL, CAPN10, CAPN8, CAPNS1, CARD9, CARNMT1, CARNS1, CATSPERD, CATSPERG, CCDC107, CCDC120, CCDC136, CCDC142, CCDC3, CCDC34, CCL21, CCN4, CCNJL, CCNYL3, CD14, CD160, CD19, CD1D, CD200, CD200R1,
CD24P4, CD276, CD28, CD300E, CD48, CD55, CD58, CD6, CD68, CD81, CD84, CD99, CD99L2, CDC14C, CDC42BPG, CDH26, CDHR2, CDHR5, CDIPT, CDKN1C, CDKN2A, CDON, CDSN, CEACAM21, CEACAM3,
CEACAM5, CEACAM7, CEL, CELA3B, CENPBD2P, CERCAM, CERS1, CFAP144P1, CGB1, CHADL, CHCHD2P6, CHI3L1, CHI3L2, CHIAP2, CHID1, CHIT1, CHPF2, CHRD, CHRNA2, CHST13, CHST14, CHST2, CHST5, CHST6, CHSY3,
CIAO3, CIBAR1, CILP2, CIMAP1B, CIMAP1D, CLCC1, CLCF1, CLDN12, CLDN17, CLDN23, CLDN24, CLEC11A, CLEC14A, CLN3, CLN5, CLPSL2, CLSTN3, CMPK2, CMTM4, CNNM3, CNPY2, CNPY4, CNTNAP1, CNTNAP2, CNTNAP3,
CNTNAP3B, CNTNAP5, COL11A2, COL12A1, COL16A1, COL18A1, COL20A1, COL2A1, COL4A1, COL4A2, COL4A3, COL4A4, COL4A6, COL5A1, COL9A1, COLCA1, COLEC11, COMMD9, COMT, COMTD1, COP1, COQ2, COQ5, COQ8B, COQ9,
COX18, CPAMD8, CPEB2-DT, CPLX2, CPN2, CPNE2, CPNE7, CPTP, CPVL, CPZ, CR1, CR1L, CRAMP1, CRB2, CREB3L1, CREG1, CREG2, CRELD1, CRELD2, CRISPLD2, CRLF2, CRTAC1, CRTAP, CRY2, CSF1,
CSF2RB, CSGALNACT1, CSMD1, CSPG5, CST7, CST9, CT55, CTAG2, CTBS, CTDSP1, CTHRC1, CTSA, CTSB, CTSC, CTSD, CTSE, CTSF, CTSH, CTSK, CTSL, CTSO, CTSS, CTSV, CTSW, CTSZ,
CXCL16, CYBC1, CYP11B1, CYP21A2, CYP4A11, CYP4F12, CYYR1, DACT2, DALRD3, DCBLD2, DDO, DDOST, DDR1, DEFB104A, DEFB109B, DEFB124, DEFB135, DENND4B, DENND6B, DGCR2, DHH, DICER1, DIO3OS, DIPK1B, DIPK1C,
DIPK2B, DLAT, DLEC1, DLEU7, DLK1, DMAC2, DMKN, DNAAF9, DNASE2, DNASE2B, DNER, DNLZ, DOK3, DOK7, DPEP1, DPEP2, DPP4, DPP6, DPP7, DPT, DPY19L1, DTX2, DUOX1, DUSP5P1, DUX4L17,
DUXAP9, ECM1, ECRG4, EIF3J-DT, ELAPOR1, ELFN1, ELFN2, ELN, ELP5, EMC10, EME2, EML1, EML3, EML5, EML6, ENDOD1, ENGASE, ENPP6, ENTPD8, ENTREP3, EPB41L4A-AS1, EPDR1, EPHA10, EPHA6, EPHB2,
EPHB6, EPHX3, EPHX4, EPOP, EPX, ERBB4, ERI3, ERN1, ERVFRD-1, ESS2, ETFBKMT, EXD2, F11R, FA2H, FAAP20, FAM120C, FAM170B, FAM171A2, FAM181B, FAM185A, FAM187B, FAM201A, FAM215B, FAM218A, FAM222A,
FAM222B, FAM223A, FAM30A, FAM3B, FAM86B2, FAM86C2P, FAM87B, FAM89A, FAM89B, FAM99A, FBLN1, FBLN2, FBN1, FBN3, FBRSL1, FCAR, FCER1A, FCGBP, FCGR2B, FCGR2C, FCGR3A, FCGR3B, FCRL1, FCRL2, FCRL3,
FCRL4, FCRL5, FCRL6, FCRLA, FCRLB, FETUB, FGF20, FGF5, FGFR2, FGFR3, FGFR4, FHIP1B, FIBCD1, FITM1, FITM2, FJX1, FKBP10, FLJ20712, FLT3LG, FLYWCH1, FMC1-LUC7L2, FN1, FOLH1, FOLR2, FOXRED1,
FPGS, FRAS1, FRMPD2, FRRS1L, FSHR, FSTL4, FUCA1, FUCA2, FUZ, FZD5, GAA, GAB4, GAK, GAL3ST4, GALC, GALNS, GALNT10, GAMT, GANAB, GAS1, GAS6, GAS6-AS1, GATD1, GBA1, GBA2,
GBGT1, GDPD2, GFRA3, GGT2P, GGT4P, GGT5, GGT8P, GHDC, GHRHR, GID4, GLA, GLB1, GLB1L, GLB1L2, GLIPR1L2, GLMP, GLS2, GLTPD2, GM2A, GML, GMNC, GNLY, GNRH2, GNS, GP1BA,
GP6, GPAA1, GPAT2, GPC1, GPC2, GPC3, GPC5, GPER1, GPLD1, GPR137, GPR137B, GPR143, GPR157, GPR158, GPR179, GPR75-ASB3, GPX7, GRIA3, GRIFIN, GRM6, GSG1L, GTF3C2, GTPBP3, GUK1, GUSB,
GUSBP3, GUSBP4, GXYLT1, GZMB, H6PD, HACD1, HACL2, HAUS5, HCFC1, HCFC1R1, HCG27, HCG4, HCG4B, HCRT, HDHD5, HELZ2, HEPH, HERPUD1, HEXA, HEXB, HEXD, HFE, HGF, HGSNAT, HHATL,
HHIP-AS1, HHIPL1, HIF3A, HIP1R, HJV, HLA-B, HLA-C, HLA-DMB, HLA-DOA, HLA-DOB, HLA-DPA1, HLA-DPB1, HLA-DQA1, HLA-DQA2, HLA-DQB2, HLA-DRB1, HLA-DRB3, HLA-DRB5, HLA-E, HLA-F, HLA-G, HLA-J, HNRNPUL1, HOGA1, HP,
HPDL, HPSE2, HRCT1, HRK, HS3ST2, HS3ST3B1, HSD17B1, HSD17B8, HSPA12A, HSPG2, HYAL1, HYAL2, HYAL3, IDS, IDUA, IFI30, IFNGR2, IFNL1, IFNLR1, IGF2R, IGFLR1, IGHM, IGLL3P, IGLON5, IGSF8,
IGSF9B, IHH, IL10RA, IL10RB, IL11RA, IL13RA1, IL15RA, IL17RA, IL17RB, IL17RC, IL17RD, IL17RE, IL18BP, IL1R2, IL20RA, IL21R, IL22RA1, IL23A, IL24, IL2RB, IL2RG, IL3RA, IL4R, IL6R, IL9RP2,
ILDR1, ILDR2, INHBB, INHBE, INPP5J, INPPL1, INSIG1, INTS5, IRF2BP1, IRF2BPL, IRF3, IRGQ, IRX2-DT, ISCA2, ISM2, ISOC2, ITGA2B, ITGA4, ITGA7, ITGB3, ITPRIPL2, IZUMO1R, IZUMO2, IZUMO4, JAG2,
JMJD7-PLA2G4B, JMJD8, JOSD2, KAZALD1, KBTBD13, KCNG2, KCNJ5-AS1, KCNK17, KCNK7, KCNQ1, KCP, KDM8, KIAA0319, KIAA2013, KIF1A, KIFC2, KIR2DL1, KIR2DL2, KIR2DL3, KIR2DS1, KIR2DS2, KIR2DS4, KIR3DL2, KIR3DL3, KIR3DS1,
KIRREL2, KLHDC9, KLHL29, KLK1, KLK10, KLK14, KLK15, KLK3, KLK8, KLK9, KNCN, KRAS, KREMEN1, KRT10-AS1, KRTCAP3, L1CAM, L2HGDH, LAG3, LAGE3, LAIR1, LAIR2, LAMA2, LAMA3, LAMA4, LAMC3,
LAMP1, LAMTOR2, LAPTM4A, LAPTM4B, LAPTM5, LAT, LAT2, LAYN, LCN10, LCN12, LETMD1, LFNG, LGI3, LGI4, LHCGR, LHFPL1, LHFPL3, LHFPL6, LHX3, LIAS, LILRA1, LILRA2, LILRA3, LILRA4, LILRA5,
LILRA6, LILRB1, LILRB3, LILRB4, LILRB5, LIME1, LINC00200, LINC00315, LINC00452, LINC00479, LINC00482, LINC00575, LINC00954, LINC01002, LINC01019, LINC01104, LINC01168, LINC01446, LINC02167, LINC02210, LINC02870, LINC02872, LINC02875, LINC02897, LINC02898,
LINC02907, LINC02908, LIPA, LIPF, LIPJ, LIPT2, LMF2, LMTK1, LOC101930072, LOC102725035, LOC145837, LOC150776, LOC283804, LOC284009, LOC286177, LOC343052, LOC389033, LOC390705, LOC400655, LOC400879, LOC401068, LOC401220, LOC401317, LOC401357, LOC401442,
LOC402634, LOC440330, LOC441241, LOC441268, LOC441956, LOC442293, LOC642366, LOC642502, LOC642648, LOC643085, LOC644554, LOC644794, LOC644852, LOC645852, LOC646071, LOC646862, LOC647983, LOC648761, LOC649294, LOC653160, LOC727799, LPA, LPO, LRIG1, LRIG2,
LRP12, LRP1B, LRP5, LRP8, LRRC14, LRRC15, LRRC25, LRRC26, LRRC37A, LRRC37A3, LRRC41, LRRC56, LRRK1, LRRN2, LRRN4, LRTM1, LSM14B, LSS, LTA, LTB, LTBP1, LTBP3, LTBP4, LTF, LTK,
LY6G5C, LY9, LYG1, LYPD1, LYPD3, LYPD5, LYSMD4, M6PR, MADCAM1, MAMDC2, MAN2B1, MAN2B2, MAN2C1, MANBA, MANEAL, MAP1S, MAP6D1, MARS1, MASP2, MATN3, MATN4, MBOAT7, MBTPS1, MCHR1, MCM3AP,
MCOLN1, MCU, MCUR1, MDGA1, MED16, MED20, MED25, MEGF6, MESP2, MEST, METRN, METRNL, METTL17, METTL23, METTL24, MFNG, MFSD12, MGAM, MIA3, MIB2, MICA, MIMS2, MINPP1, MIR663AHG, MLLT11,
MMP15, MMP17, MMP25, MMP28, MMRN2, MMS19, MOCOS, MOG, MPIG6B, MPL, MPO, MPPE1, MPV17L, MPV17L2, MPZ, MROH6, MRPL37, MRPL52, MRPL55, MRPS14, MRPS16, MRPS18A, MRPS24, MRPS5, MRS2,
MS4A10, MSH5, MSLN, MSLNL, MSRA, MSRB2, MST1R, MSTO1, MTARC1, MTARC2, MTCH1, MTFP1, MTG2, MTMR11, MTMR14, MTX3, MUC1, MUC2, MUC6, MXRA8, MYEOV, MYG1, MYMK, MYOC, MYORG,
MZB1, NAAA, NAALADL1, NADK, NAGA, NAGLU, NAGPA, NAGS, NANOS1, NAPSA, NAT9, NAXE, NBR2, NCKAP5L, NCR1, NCSTN, NDC1, NDFIP1, NDFIP2, NDRG4, NDST1, NDUFAF5, NDUFAF6, NDUFAF8, NDUFB11,
NDUFB2, NDUFS7, NECAB3, NECTIN4, NEDD4, NEU1, NEU4, NFAM1, NFASC, NHLRC3, NID2, NIPA1, NKAIN1, NKAIN3, NKAIN4, NKG7, NKX6-3, NLGN1, NLGN4X, NLRP12, NMU, NOC4L, NOCT, NOL9, NOS1AP,
NOTCH4, NOTUM, NOXA1, NPC1, NPC1L1, NPDC1, NPEPL1, NPFF, NPNT, NPPB, NPTX1, NRARP, NRBP2, NRM, NRXN1, NRXN2, NRXN3, NSUN4, NSUN5P2, NT5M, NTAN1, NTN1, NTN4, NTRK1, NUDT16L1,
NUDT18, NUDT6, NUP133, NUP160, NUP43, NUS1, NUTM2B, NUTM2E, NUTM2G, NXF4, NXPH1, NXPH2, NXPH3, NXPH4, OASL, OGG1, OLFM1, OLFML3, OPLAH, OPRL1, OSCAR, OSGIN1, OTOG, OTOP1, OTOS,
OTUD7A, OVCH1, OVGP1, OXLD1, OXTR, P2RX2, P2RX6, P3H1, P3H3, P4HB, PABPN1L, PADI4, PAEP, PAK6-AS1, PANK1, PANX3, PAOX, PAPLN, PAQR6, PAQR7, PAQR8, PAQR9, PARP10, PCBP3, PCDHGC5,
PCNX4, PCSK1, PCSK1N, PCSK6, PCSK7, PCYOX1, PCYOX1L, PDCD2, PDCD2L, PDE4A, PDGFRA, PDPK1, PDSS2, PDXK, PDZK1IP1, PELP1, PEX7, PGA3, PGA4, PGA5, PGAP2, PGAP3, PGAP4, PGAP6, PGC,
PGGHG, PGS1, PHGR1, PHOSPHO1, PHTF2, PIANP, PIDD1, PIGB, PIGG, PIGQ, PIGT, PIK3CD-AS1, PIK3IP1, PKD1, PKHD1L1, PKMYT1, PLA2G4B, PLA2G4F, PLAC9, PLBD1, PLBD2, PLCH2, PLD4, PLET1, PLPPR5,
PLXNB1, PLXNB2, PMEL, PNMA3, PODNL1, POFUT1, POFUT2, POFUT4, PPA2, PPIL6, PPIP5K1, PPM1K, PPOX, PPP1R13L, PPP1R3D, PPP3CB, PPP6C, PPT1, PPT2, PPTC7, PRAF2, PRAMEF12, PRAMEF19, PRAMEF2, PRAMEF22,
PRAMEF5, PRAMEF6, PRCP, PRDM13, PRDM16-DT, PRLH, PRND, PROCR, PRODH2, PROM1, PROM2, PRR34, PRRT3, PRRT4, PRSS16, PRSS27, PRSS33, PRSS47P, PRSS48, PRSS53, PRSS54, PRSS56, PRSS8, PSG1, PSG3,
PSG5, PSG9, PSMF1, PSPHP1, PTCH2, PTCRA, PTGS1, PTH2, PTOV1, PTPRH, PTPRJ, PTPRM, PTPRN2, PTPRT, PTPRU, PVR, PVT1, PXDN, PXMP4, PYGO2, PYY3, QPRT, QRFP, QSOX2, QTRT1,
RAB12, RAB36, RAD21-AS1, RAD51D, RAET1E, RAET1G, RAET1L, RARG, RASAL3, RASD2, RASL10A, RBFA, RBM14, RBM38, RDH11, REG4, RELN, REN, REREP3, RESP18, RET, RETREG2, RFT1, RGMA, RHCE,
RHD, RHOD, RHOV, RIPPLY1, RLN3, RNASE13, RNASEK, RNASET2, RNF215, ROBO4, ROM1, RP9P, RPL13AP7, RPLP0P9, RPS6KL1, RPSAP47, RSPH9, RTBDN, RTL8A, RTN4R, RTN4RL1, RTN4RL2, RTP1, RUMY2, RUSF1,
SAA3P, SACK1E, SARAF, SARDH, SAT2, SAXO5, SBF1, SBF2-AS1, SBSN, SCAMP4, SCAP, SCARB1, SCARB2, SCARF2, SCFV, SCNN1D, SCPEP1, SCRN2, SCUBE1, SCUBE2, SDHAP2, SDHC, SDHD, SEC14L5, SECTM1,
SEL1L, SEMA3B, SEMA4A, SEMA4B, SEMA4G, SEMA6B, SEPTIN12, SEPTIN9, SERINC4, SERPINA2, SERPINA3, SERPINE1, SERTAD4-AS1, SEZ6, SEZ6L, SF1, SFI1, SFTPA1, SFTPA2, SFTPB, SGSH, SH2B2, SH2D5, SH3GLB2, SH3TC1,
SHANK2-AS3, SHARPIN, SHISA2, SHISA3, SHISA4, SHISA5, SHISA8, SHROOM1, SI, SIAE, SIDT1, SIDT2, SIGIRR, SIGLEC1, SIGLEC5, SIGLEC6, SIGMAR1, SIRPA, SIRPB1, SIRPB2, SIRPD, SIRT3, SIT1, SKOR1, SLAMF7,
SLAMF8, SLAMF9, SLC13A3, SLC13A4, SLC15A3, SLC15A4, SLC17A9, SLC22A12, SLC22A23, SLC22A31, SLC23A3, SLC25A47, SLC27A1, SLC27A4, SLC29A4P1, SLC2A1, SLC2A13, SLC2A4RG, SLC2A8, SLC35A4, SLC35B2, SLC35D3, SLC35E3, SLC35E4, SLC35H1,
SLC36A3, SLC38A5, SLC39A2, SLC39A4, SLC43A2, SLC47A2, SLC49A3, SLC52A1, SLC52A2, SLC60A1, SLC66A2, SLC66A3, SLC67A1-AS, SLC68A1, SLC7A4, SLC8A1, SLC8B1, SLIT1, SLIT2, SLIT3, SLITRK5, SLX1A, SMA4, SMIM10L2A, SMPD1,
SMPD4, SMPD5, SMPDL3A, SMPDL3B, SMR3A, SNAP47, SNAPC4, SNED1, SNHG29, SNORC, SNURF, SOD2, SOFU1, SORCS1, SORCS2, SORT1, SOWAHD, SPACA1, SPAG11B, SPATA20, SPATA31B1P, SPATA31F2P, SPEG, SPEM1, SPG7,
SPHK2, SPINT3, SPOCK2, SPPL2B, SPR, SPRED3, SPRING1, SPRN, SPRYD7, SRD5A2, SRL, SRXN1, SS18L1, SSC4D, SSC5D, SSPOP, SSR2, SSR4, SSUH2, ST3GAL3, ST8SIA1, STARD7-AS1, STMN3, STMP1, STOX1,
STRA6, STRC, SUFU, SULF2, SULT1A4, SUMF2, SUPT4H1, SUSD1, SUSD3, SWSAP1, SYNE4, SYNGR3, SYNRG, SYT15, SYT8, SYTL1, TACR2, TAF1C, TAF1D, TAFA3, TAFA4, TAOK2, TAP1, TAP2, TAPBP,
TAPBPL, TASP1, TBC1D27P, TCTA, TCTN1, TCTN2, TCTN3, TDRD10, TDRD6, TEDC1, TEDC2, TEDDM1, TEK, TEPSIN, TERT, TEX264, THADA, THEM4, THEMIS2, THOC3, THOC6, THPO, THSD7A, THY1, TIMM23,
TIMP3, TINAGL1, TINF2, TLCD1, TLCD3A, TLE1, TLL2, TLR9, TM2D1, TM2D2, TM4SF19, TM6SF2, TM7SF2, TM9SF1, TM9SF2, TM9SF3, TMEM102, TMEM107, TMEM11, TMEM115, TMEM119, TMEM121, TMEM121B, TMEM127, TMEM128,
TMEM130, TMEM131, TMEM132A, TMEM132C, TMEM132E, TMEM143, TMEM145, TMEM14C, TMEM150A, TMEM151B, TMEM158, TMEM160, TMEM177, TMEM178A, TMEM179B, TMEM181, TMEM186, TMEM190, TMEM201, TMEM204, TMEM218, TMEM219, TMEM220, TMEM222, TMEM223,
TMEM234, TMEM235, TMEM238, TMEM245, TMEM25, TMEM250, TMEM252, TMEM256, TMEM260, TMEM268, TMEM270, TMEM39A, TMEM41A, TMEM52, TMEM54, TMEM59, TMEM59L, TMEM61, TMEM67, TMEM82, TMEM86B, TMEM89, TMEM9, TMEM91, TMEM92,
TMEM9B, TMIGD2, TMPRSS12, TNC, TNFRSF10A, TNFRSF10A-DT, TNFRSF12A, TNFRSF14, TNFRSF25, TNFRSF6B, TNXB, TOR3A, TP53AIP1, TP53I13, TP53TG3, TPP1, TPSB2, TPSD1, TRABD2A, TRABD2B, TRAF3IP2-AS1, TREH, TREML1, TREML3P, TREML4,
TRHDE-AS1, TRIL, TRIM14, TRIM16, TRMT44, TRMT61B, TRRAP, TSKU, TSPAN32, TSPO, TSPO2, TTC39A, TTTY5, TTYH1, TTYH2, TTYH3, TXNRD2, TYROBP, TYSND1, UBALD1, UBAP2, UBD, UCHL5, UCN2, UCP3,
ULBP2, UMODL1, UNC93B1, UNC93B6, UPK3A, UPK3B, UQCC4, USP22, USP40, USP43, VARS1, VARS2, VASN, VDAC2, VGF, VKORC1, VKORC1L1, VMO1, VPS29, VSIG10, VSIG10L, VSIR, VSTM2L, VSTM4, VSTM5,
VWA5B2, VWA7, VWF, WDR27, WDR43, WDR45, WDR90, WFIKKN1, WNT1, WNT4, WNT9A, WTIP, XG, XKR5, XKR8, XPNPEP3, XYLT1, YIF1B, YPEL3, YRDC, ZACN, ZAN, ZBED1, ZBTB32, ZC3H12D,
ZDHHC16, ZDHHC20, ZDHHC8, ZFTRAF1, ZG16, ZG16B, ZMAT1, ZNF395, ZNF488, ZNF503, ZNF503-AS2, ZNF557, ZNF815P, ZPBP, ZXDC

Gene list: lytic vacuole
A vacuole that is maintained at an acidic pH and which contains degradative enzymes, including a wide variety of acid hydrolases. (Gene Ontology, GO_0000323)
Link: http://locate.imb.uq.edu.au/searchpages/HumanGO:0000323.shtml
